microRNA set: apical plasma membrane (GO:0016324)
Species: Homo sapiens
Database: miEAA, GO Annotations indirect mature

microRNAs (1787):
hsa-let-7a-3p hsa-let-7a-5p hsa-let-7b-3p hsa-let-7b-5p hsa-let-7c-3p hsa-let-7c-5p hsa-let-7d-5p hsa-let-7e-5p hsa-let-7f-1-3p hsa-let-7f-5p hsa-let-7g-5p hsa-let-7i-5p hsa-miR-1-3p hsa-miR-100-3p hsa-miR-100-5p hsa-miR-101-3p hsa-miR-103a-3p hsa-miR-105-5p hsa-miR-106a-3p hsa-miR-106a-5p hsa-miR-106b-3p hsa-miR-106b-5p hsa-miR-107 hsa-miR-10a-3p hsa-miR-10a-5p
hsa-miR-10b-5p hsa-miR-1178-3p hsa-miR-1179 hsa-miR-1180-3p hsa-miR-1183 hsa-miR-1184 hsa-miR-1185-1-3p hsa-miR-1185-2-3p hsa-miR-1185-5p hsa-miR-1197 hsa-miR-1199-3p hsa-miR-1199-5p hsa-miR-1200 hsa-miR-1202 hsa-miR-1203 hsa-miR-1205 hsa-miR-1207-5p hsa-miR-1208 hsa-miR-122-3p hsa-miR-122-5p hsa-miR-1224-3p hsa-miR-1224-5p hsa-miR-1225-3p hsa-miR-1226-3p hsa-miR-1226-5p
hsa-miR-1227-3p hsa-miR-1227-5p hsa-miR-1228-3p hsa-miR-1228-5p hsa-miR-1229-3p hsa-miR-122b-5p hsa-miR-1231 hsa-miR-1233-3p hsa-miR-1233-5p hsa-miR-1234-3p hsa-miR-1236-3p hsa-miR-1236-5p hsa-miR-1237-3p hsa-miR-1237-5p hsa-miR-1238-3p hsa-miR-1238-5p hsa-miR-124-3p hsa-miR-1244 hsa-miR-1245b-3p hsa-miR-1247-3p hsa-miR-1247-5p hsa-miR-1248 hsa-miR-1249-5p hsa-miR-1250-3p hsa-miR-1250-5p
hsa-miR-1251-3p hsa-miR-1252-3p hsa-miR-1253 hsa-miR-1255a hsa-miR-1255b-5p hsa-miR-1256 hsa-miR-1257 hsa-miR-125a-3p hsa-miR-125a-5p hsa-miR-125b-2-3p hsa-miR-125b-5p hsa-miR-126-3p hsa-miR-126-5p hsa-miR-1260a hsa-miR-1260b hsa-miR-1261 hsa-miR-1262 hsa-miR-1264 hsa-miR-1265 hsa-miR-1266-3p hsa-miR-1267 hsa-miR-127-3p hsa-miR-127-5p hsa-miR-1270 hsa-miR-1271-5p
hsa-miR-1272 hsa-miR-1273h-3p hsa-miR-1273h-5p hsa-miR-1275 hsa-miR-1276 hsa-miR-1277-3p hsa-miR-1277-5p hsa-miR-128-3p hsa-miR-1285-3p hsa-miR-1286 hsa-miR-1287-5p hsa-miR-1288-3p hsa-miR-129-1-3p hsa-miR-129-2-3p hsa-miR-129-5p hsa-miR-1290 hsa-miR-1291 hsa-miR-1292-3p hsa-miR-1292-5p hsa-miR-1293 hsa-miR-1294 hsa-miR-1295a hsa-miR-1295b-3p hsa-miR-1296-3p hsa-miR-1296-5p
hsa-miR-1297 hsa-miR-1298-5p hsa-miR-1299 hsa-miR-1301-5p hsa-miR-1302 hsa-miR-1303 hsa-miR-1304-3p hsa-miR-1304-5p hsa-miR-1305 hsa-miR-1306-5p hsa-miR-1307-3p hsa-miR-130a-3p hsa-miR-130a-5p hsa-miR-130b-3p hsa-miR-130b-5p hsa-miR-132-3p hsa-miR-132-5p hsa-miR-1321 hsa-miR-1322 hsa-miR-1323 hsa-miR-1324 hsa-miR-133a-3p hsa-miR-134-3p hsa-miR-134-5p hsa-miR-1343-3p
hsa-miR-1343-5p hsa-miR-135a-3p hsa-miR-136-3p hsa-miR-136-5p hsa-miR-137-3p hsa-miR-138-1-3p hsa-miR-138-2-3p hsa-miR-138-5p hsa-miR-139-3p hsa-miR-139-5p hsa-miR-140-3p hsa-miR-140-5p hsa-miR-141-3p hsa-miR-142-3p hsa-miR-142-5p hsa-miR-143-3p hsa-miR-144-3p hsa-miR-145-3p hsa-miR-145-5p hsa-miR-1468-3p hsa-miR-1468-5p hsa-miR-146a-3p hsa-miR-146a-5p hsa-miR-146b-5p hsa-miR-1470
hsa-miR-147a hsa-miR-147b-3p hsa-miR-148a-3p hsa-miR-148b-3p hsa-miR-149-3p hsa-miR-149-5p hsa-miR-150-5p hsa-miR-151a-3p hsa-miR-151a-5p hsa-miR-151b hsa-miR-152-3p hsa-miR-153-3p hsa-miR-153-5p hsa-miR-1537-3p hsa-miR-1537-5p hsa-miR-1538 hsa-miR-1539 hsa-miR-155-3p hsa-miR-155-5p hsa-miR-1587 hsa-miR-15a-3p hsa-miR-15a-5p hsa-miR-15b-5p hsa-miR-16-2-3p hsa-miR-16-5p
hsa-miR-17-3p hsa-miR-17-5p hsa-miR-181a-2-3p hsa-miR-181a-5p hsa-miR-181b-2-3p hsa-miR-181b-3p hsa-miR-181b-5p hsa-miR-181c-5p hsa-miR-181d-3p hsa-miR-181d-5p hsa-miR-182-5p hsa-miR-1825 hsa-miR-1827 hsa-miR-183-3p hsa-miR-183-5p hsa-miR-184 hsa-miR-185-3p hsa-miR-185-5p hsa-miR-186-3p hsa-miR-186-5p hsa-miR-188-3p hsa-miR-188-5p hsa-miR-18a-3p hsa-miR-18a-5p hsa-miR-18b-3p
hsa-miR-18b-5p hsa-miR-1908-5p hsa-miR-1909-3p hsa-miR-1909-5p hsa-miR-190a-3p hsa-miR-190b-5p hsa-miR-191-5p hsa-miR-1910-3p hsa-miR-1910-5p hsa-miR-1911-3p hsa-miR-1913 hsa-miR-1914-3p hsa-miR-1914-5p hsa-miR-1915-3p hsa-miR-192-3p hsa-miR-192-5p hsa-miR-193a-3p hsa-miR-193b-3p hsa-miR-193b-5p hsa-miR-194-3p hsa-miR-194-5p hsa-miR-195-3p hsa-miR-195-5p hsa-miR-196a-3p hsa-miR-196a-5p
hsa-miR-196b-5p hsa-miR-197-3p hsa-miR-197-5p hsa-miR-1972 hsa-miR-1976 hsa-miR-198 hsa-miR-199a-3p hsa-miR-199a-5p hsa-miR-199b-5p hsa-miR-19a-3p hsa-miR-19a-5p hsa-miR-19b-1-5p hsa-miR-19b-2-5p hsa-miR-19b-3p hsa-miR-200a-3p hsa-miR-200a-5p hsa-miR-200b-3p hsa-miR-200b-5p hsa-miR-200c-3p hsa-miR-200c-5p hsa-miR-202-3p hsa-miR-202-5p hsa-miR-203a-3p hsa-miR-203b-3p hsa-miR-204-3p
hsa-miR-204-5p hsa-miR-205-3p hsa-miR-205-5p hsa-miR-2052 hsa-miR-2053 hsa-miR-206 hsa-miR-208a-5p hsa-miR-208b-5p hsa-miR-20a-3p hsa-miR-20a-5p hsa-miR-20b-3p hsa-miR-20b-5p hsa-miR-21-3p hsa-miR-21-5p hsa-miR-211-3p hsa-miR-211-5p hsa-miR-2110 hsa-miR-2113 hsa-miR-2114-5p hsa-miR-2115-3p hsa-miR-2115-5p hsa-miR-2116-3p hsa-miR-212-3p hsa-miR-212-5p hsa-miR-214-3p
hsa-miR-214-5p hsa-miR-215-3p hsa-miR-215-5p hsa-miR-216a-3p hsa-miR-216a-5p hsa-miR-216b-3p hsa-miR-217-5p hsa-miR-218-5p hsa-miR-219a-1-3p hsa-miR-219a-5p hsa-miR-219b-3p hsa-miR-219b-5p hsa-miR-22-3p hsa-miR-221-3p hsa-miR-221-5p hsa-miR-222-3p hsa-miR-223-3p hsa-miR-223-5p hsa-miR-224-3p hsa-miR-224-5p hsa-miR-2276-5p hsa-miR-2277-3p hsa-miR-2277-5p hsa-miR-2355-3p hsa-miR-2392
hsa-miR-23a-3p hsa-miR-23a-5p hsa-miR-23b-3p hsa-miR-23b-5p hsa-miR-23c hsa-miR-24-1-5p hsa-miR-24-2-5p hsa-miR-24-3p hsa-miR-2467-3p hsa-miR-2467-5p hsa-miR-25-3p hsa-miR-25-5p hsa-miR-2682-3p hsa-miR-2682-5p hsa-miR-26a-1-3p hsa-miR-26a-2-3p hsa-miR-26a-5p hsa-miR-26b-3p hsa-miR-26b-5p hsa-miR-27a-3p hsa-miR-27b-3p hsa-miR-27b-5p hsa-miR-28-5p hsa-miR-2861 hsa-miR-2909
hsa-miR-296-3p hsa-miR-296-5p hsa-miR-299-3p hsa-miR-299-5p hsa-miR-29a-3p hsa-miR-29a-5p hsa-miR-29b-1-5p hsa-miR-29b-2-5p hsa-miR-29b-3p hsa-miR-29c-3p hsa-miR-300 hsa-miR-301a-3p hsa-miR-301a-5p hsa-miR-301b-3p hsa-miR-301b-5p hsa-miR-302a-3p hsa-miR-302a-5p hsa-miR-302b-3p hsa-miR-302b-5p hsa-miR-302c-3p hsa-miR-302c-5p hsa-miR-302d-3p hsa-miR-302d-5p hsa-miR-302e hsa-miR-302f
hsa-miR-3064-5p hsa-miR-3065-3p hsa-miR-3074-3p hsa-miR-3074-5p hsa-miR-30a-3p hsa-miR-30a-5p hsa-miR-30b-3p hsa-miR-30b-5p hsa-miR-30c-1-3p hsa-miR-30c-2-3p hsa-miR-30c-5p hsa-miR-30d-3p hsa-miR-30d-5p hsa-miR-30e-3p hsa-miR-30e-5p hsa-miR-31-5p hsa-miR-3116 hsa-miR-3117-5p hsa-miR-3118 hsa-miR-3119 hsa-miR-3120-3p hsa-miR-3120-5p hsa-miR-3121-3p hsa-miR-3121-5p hsa-miR-3122
hsa-miR-3123 hsa-miR-3124-3p hsa-miR-3125 hsa-miR-3126-3p hsa-miR-3126-5p hsa-miR-3127-3p hsa-miR-3127-5p hsa-miR-3128 hsa-miR-3130-3p hsa-miR-3132 hsa-miR-3133 hsa-miR-3134 hsa-miR-3135a hsa-miR-3135b hsa-miR-3136-3p hsa-miR-3138 hsa-miR-3139 hsa-miR-3140-3p hsa-miR-3140-5p hsa-miR-3144-3p hsa-miR-3144-5p hsa-miR-3145-5p hsa-miR-3148 hsa-miR-3149 hsa-miR-3150a-3p
hsa-miR-3150b-3p hsa-miR-3151-5p hsa-miR-3152-3p hsa-miR-3154 hsa-miR-3155a hsa-miR-3155b hsa-miR-3156-3p hsa-miR-3156-5p hsa-miR-3157-5p hsa-miR-3158-5p hsa-miR-3160-3p hsa-miR-3160-5p hsa-miR-3163 hsa-miR-3165 hsa-miR-3166 hsa-miR-3167 hsa-miR-3170 hsa-miR-3171 hsa-miR-3173-3p hsa-miR-3173-5p hsa-miR-3174 hsa-miR-3175 hsa-miR-3176 hsa-miR-3177-5p hsa-miR-3178
hsa-miR-3179 hsa-miR-3180 hsa-miR-3180-3p hsa-miR-3180-5p hsa-miR-3183 hsa-miR-3184-3p hsa-miR-3184-5p hsa-miR-3185 hsa-miR-3187-3p hsa-miR-3187-5p hsa-miR-3188 hsa-miR-3189-3p hsa-miR-3189-5p hsa-miR-3190-3p hsa-miR-3190-5p hsa-miR-3191-3p hsa-miR-3191-5p hsa-miR-3192-5p hsa-miR-3194-3p hsa-miR-3194-5p hsa-miR-3196 hsa-miR-3199 hsa-miR-32-3p hsa-miR-32-5p hsa-miR-3200-5p
hsa-miR-3201 hsa-miR-3202 hsa-miR-320a-3p hsa-miR-320b hsa-miR-323a-5p hsa-miR-323b-3p hsa-miR-324-3p hsa-miR-324-5p hsa-miR-326 hsa-miR-328-3p hsa-miR-328-5p hsa-miR-329-3p hsa-miR-330-3p hsa-miR-330-5p hsa-miR-331-3p hsa-miR-331-5p hsa-miR-335-3p hsa-miR-335-5p hsa-miR-338-3p hsa-miR-339-5p hsa-miR-33a-3p hsa-miR-33a-5p hsa-miR-33b-3p hsa-miR-33b-5p hsa-miR-340-5p
hsa-miR-342-3p hsa-miR-342-5p hsa-miR-345-3p hsa-miR-345-5p hsa-miR-34a-3p hsa-miR-34a-5p hsa-miR-34b-3p hsa-miR-34b-5p hsa-miR-34c-5p hsa-miR-3529-5p hsa-miR-3605-3p hsa-miR-3605-5p hsa-miR-3606-5p hsa-miR-3609 hsa-miR-361-3p hsa-miR-3611 hsa-miR-3612 hsa-miR-3613-3p hsa-miR-3614-3p hsa-miR-3614-5p hsa-miR-3616-3p hsa-miR-3619-3p hsa-miR-3619-5p hsa-miR-362-3p hsa-miR-3620-3p
hsa-miR-3620-5p hsa-miR-3622a-3p hsa-miR-3622b-3p hsa-miR-3622b-5p hsa-miR-363-3p hsa-miR-363-5p hsa-miR-3649 hsa-miR-3650 hsa-miR-3652 hsa-miR-3658 hsa-miR-365a-5p hsa-miR-365b-5p hsa-miR-3660 hsa-miR-3661 hsa-miR-3662 hsa-miR-3663-3p hsa-miR-3663-5p hsa-miR-3664-3p hsa-miR-3664-5p hsa-miR-3665 hsa-miR-3666 hsa-miR-3667-3p hsa-miR-3667-5p hsa-miR-3668 hsa-miR-367-3p
hsa-miR-367-5p hsa-miR-3671 hsa-miR-3672 hsa-miR-3675-3p hsa-miR-3677-3p hsa-miR-3677-5p hsa-miR-3678-3p hsa-miR-3679-5p hsa-miR-3680-3p hsa-miR-3680-5p hsa-miR-3681-3p hsa-miR-3682-5p hsa-miR-3685 hsa-miR-3686 hsa-miR-3688-3p hsa-miR-3688-5p hsa-miR-3689a-3p hsa-miR-3689b-3p hsa-miR-3689c hsa-miR-3689d hsa-miR-369-3p hsa-miR-3691-3p hsa-miR-3691-5p hsa-miR-3692-3p hsa-miR-3692-5p
hsa-miR-370-3p hsa-miR-370-5p hsa-miR-3714 hsa-miR-371a-5p hsa-miR-371b-5p hsa-miR-372-3p hsa-miR-372-5p hsa-miR-373-3p hsa-miR-373-5p hsa-miR-374a-5p hsa-miR-374b-3p hsa-miR-374b-5p hsa-miR-374c-5p hsa-miR-375-3p hsa-miR-376a-2-5p hsa-miR-376a-3p hsa-miR-376a-5p hsa-miR-376b-3p hsa-miR-377-3p hsa-miR-377-5p hsa-miR-378a-5p hsa-miR-378g hsa-miR-379-3p hsa-miR-379-5p hsa-miR-380-5p
hsa-miR-381-3p hsa-miR-382-5p hsa-miR-383-3p hsa-miR-383-5p hsa-miR-384 hsa-miR-3910 hsa-miR-3911 hsa-miR-3913-3p hsa-miR-3913-5p hsa-miR-3914 hsa-miR-3915 hsa-miR-3916 hsa-miR-3918 hsa-miR-3919 hsa-miR-3921 hsa-miR-3922-3p hsa-miR-3924 hsa-miR-3925-3p hsa-miR-3925-5p hsa-miR-3926 hsa-miR-3927-3p hsa-miR-3928-3p hsa-miR-3929 hsa-miR-3934-3p hsa-miR-3934-5p
hsa-miR-3936 hsa-miR-3937 hsa-miR-3940-3p hsa-miR-3940-5p hsa-miR-3941 hsa-miR-3942-3p hsa-miR-3942-5p hsa-miR-3945 hsa-miR-3960 hsa-miR-3972 hsa-miR-3973 hsa-miR-3975 hsa-miR-3976 hsa-miR-3977 hsa-miR-3978 hsa-miR-409-3p hsa-miR-410-3p hsa-miR-411-3p hsa-miR-411-5p hsa-miR-412-3p hsa-miR-423-3p hsa-miR-423-5p hsa-miR-424-3p hsa-miR-424-5p hsa-miR-425-5p
hsa-miR-4251 hsa-miR-4252 hsa-miR-4253 hsa-miR-4254 hsa-miR-4257 hsa-miR-4259 hsa-miR-4260 hsa-miR-4261 hsa-miR-4262 hsa-miR-4264 hsa-miR-4266 hsa-miR-4267 hsa-miR-4268 hsa-miR-4269 hsa-miR-4270 hsa-miR-4271 hsa-miR-4272 hsa-miR-4274 hsa-miR-4275 hsa-miR-4276 hsa-miR-4279 hsa-miR-4282 hsa-miR-4283 hsa-miR-4284 hsa-miR-4285
hsa-miR-4286 hsa-miR-4287 hsa-miR-4289 hsa-miR-429 hsa-miR-4290 hsa-miR-4291 hsa-miR-4292 hsa-miR-4293 hsa-miR-4294 hsa-miR-4295 hsa-miR-4298 hsa-miR-4300 hsa-miR-4301 hsa-miR-4302 hsa-miR-4303 hsa-miR-4304 hsa-miR-4305 hsa-miR-4306 hsa-miR-4307 hsa-miR-4308 hsa-miR-431-5p hsa-miR-4310 hsa-miR-4311 hsa-miR-4313 hsa-miR-4314
hsa-miR-4316 hsa-miR-4319 hsa-miR-432-5p hsa-miR-4320 hsa-miR-4321 hsa-miR-4323 hsa-miR-4324 hsa-miR-4325 hsa-miR-4326 hsa-miR-4327 hsa-miR-4328 hsa-miR-4329 hsa-miR-433-3p hsa-miR-4330 hsa-miR-4418 hsa-miR-4420 hsa-miR-4421 hsa-miR-4422 hsa-miR-4423-3p hsa-miR-4423-5p hsa-miR-4424 hsa-miR-4425 hsa-miR-4426 hsa-miR-4428 hsa-miR-4430
hsa-miR-4432 hsa-miR-4433a-3p hsa-miR-4433a-5p hsa-miR-4433b-3p hsa-miR-4433b-5p hsa-miR-4434 hsa-miR-4435 hsa-miR-4436a hsa-miR-4436b-3p hsa-miR-4437 hsa-miR-4438 hsa-miR-4441 hsa-miR-4443 hsa-miR-4445-3p hsa-miR-4445-5p hsa-miR-4446-3p hsa-miR-4446-5p hsa-miR-4447 hsa-miR-4448 hsa-miR-4451 hsa-miR-4452 hsa-miR-4453 hsa-miR-4456 hsa-miR-4457 hsa-miR-4458
hsa-miR-4463 hsa-miR-4465 hsa-miR-4466 hsa-miR-4467 hsa-miR-4469 hsa-miR-4471 hsa-miR-4472 hsa-miR-4473 hsa-miR-4474-3p hsa-miR-4475 hsa-miR-4476 hsa-miR-4477a hsa-miR-4477b hsa-miR-4478 hsa-miR-4479 hsa-miR-4480 hsa-miR-4481 hsa-miR-4482-3p hsa-miR-4483 hsa-miR-4486 hsa-miR-4487 hsa-miR-4488 hsa-miR-4489 hsa-miR-4491 hsa-miR-4492
hsa-miR-4493 hsa-miR-4494 hsa-miR-4496 hsa-miR-4498 hsa-miR-4499 hsa-miR-449a hsa-miR-449b-3p hsa-miR-449b-5p hsa-miR-449c-5p hsa-miR-4500 hsa-miR-4503 hsa-miR-4505 hsa-miR-4507 hsa-miR-4509 hsa-miR-450a-1-3p hsa-miR-450a-2-3p hsa-miR-4510 hsa-miR-4511 hsa-miR-4514 hsa-miR-4515 hsa-miR-4516 hsa-miR-4517 hsa-miR-4519 hsa-miR-451a hsa-miR-451b
hsa-miR-452-3p hsa-miR-452-5p hsa-miR-4522 hsa-miR-4523 hsa-miR-4524a-3p hsa-miR-4524a-5p hsa-miR-4524b-3p hsa-miR-4524b-5p hsa-miR-4525 hsa-miR-4526 hsa-miR-4529-5p hsa-miR-4530 hsa-miR-4531 hsa-miR-4533 hsa-miR-4534 hsa-miR-4536-5p hsa-miR-4537 hsa-miR-4538 hsa-miR-4539 hsa-miR-454-3p hsa-miR-455-3p hsa-miR-4632-5p hsa-miR-4633-3p hsa-miR-4634 hsa-miR-4635
hsa-miR-4638-5p hsa-miR-4639-3p hsa-miR-4639-5p hsa-miR-4640-3p hsa-miR-4641 hsa-miR-4642 hsa-miR-4643 hsa-miR-4644 hsa-miR-4645-3p hsa-miR-4645-5p hsa-miR-4646-3p hsa-miR-4646-5p hsa-miR-4647 hsa-miR-4649-3p hsa-miR-4649-5p hsa-miR-4650-3p hsa-miR-4650-5p hsa-miR-4651 hsa-miR-4652-5p hsa-miR-4653-3p hsa-miR-4653-5p hsa-miR-4655-5p hsa-miR-4656 hsa-miR-4657 hsa-miR-4658
hsa-miR-4659a-3p hsa-miR-4659a-5p hsa-miR-4659b-3p hsa-miR-4659b-5p hsa-miR-466 hsa-miR-4661-5p hsa-miR-4662a-5p hsa-miR-4662b hsa-miR-4663 hsa-miR-4664-5p hsa-miR-4665-5p hsa-miR-4666a-3p hsa-miR-4667-3p hsa-miR-4667-5p hsa-miR-4668-5p hsa-miR-4671-3p hsa-miR-4672 hsa-miR-4673 hsa-miR-4674 hsa-miR-4675 hsa-miR-4676-3p hsa-miR-4676-5p hsa-miR-4678 hsa-miR-4680-5p hsa-miR-4682
hsa-miR-4683 hsa-miR-4684-5p hsa-miR-4685-3p hsa-miR-4687-3p hsa-miR-4687-5p hsa-miR-4688 hsa-miR-4689 hsa-miR-4690-5p hsa-miR-4691-3p hsa-miR-4691-5p hsa-miR-4692 hsa-miR-4693-3p hsa-miR-4694-3p hsa-miR-4695-3p hsa-miR-4695-5p hsa-miR-4696 hsa-miR-4697-3p hsa-miR-4697-5p hsa-miR-4698 hsa-miR-4700-3p hsa-miR-4700-5p hsa-miR-4701-3p hsa-miR-4701-5p hsa-miR-4703-5p hsa-miR-4704-3p
hsa-miR-4705 hsa-miR-4706 hsa-miR-4707-3p hsa-miR-4708-3p hsa-miR-4709-3p hsa-miR-4709-5p hsa-miR-4710 hsa-miR-4711-3p hsa-miR-4711-5p hsa-miR-4712-3p hsa-miR-4713-5p hsa-miR-4714-3p hsa-miR-4715-5p hsa-miR-4716-3p hsa-miR-4716-5p hsa-miR-4717-3p hsa-miR-4717-5p hsa-miR-4718 hsa-miR-4719 hsa-miR-4720-5p hsa-miR-4721 hsa-miR-4722-3p hsa-miR-4722-5p hsa-miR-4723-3p hsa-miR-4723-5p
hsa-miR-4724-5p hsa-miR-4725-3p hsa-miR-4725-5p hsa-miR-4726-3p hsa-miR-4727-3p hsa-miR-4728-5p hsa-miR-4729 hsa-miR-4730 hsa-miR-4731-5p hsa-miR-4733-3p hsa-miR-4733-5p hsa-miR-4734 hsa-miR-4735-3p hsa-miR-4735-5p hsa-miR-4736 hsa-miR-4738-3p hsa-miR-4739 hsa-miR-4740-3p hsa-miR-4740-5p hsa-miR-4741 hsa-miR-4742-5p hsa-miR-4743-3p hsa-miR-4743-5p hsa-miR-4744 hsa-miR-4745-3p
hsa-miR-4745-5p hsa-miR-4746-3p hsa-miR-4747-3p hsa-miR-4747-5p hsa-miR-4749-5p hsa-miR-4750-5p hsa-miR-4753-3p hsa-miR-4753-5p hsa-miR-4755-3p hsa-miR-4755-5p hsa-miR-4756-3p hsa-miR-4756-5p hsa-miR-4757-5p hsa-miR-4758-3p hsa-miR-4758-5p hsa-miR-4760-3p hsa-miR-4761-5p hsa-miR-4763-3p hsa-miR-4764-3p hsa-miR-4765 hsa-miR-4766-5p hsa-miR-4768-3p hsa-miR-4768-5p hsa-miR-4769-3p hsa-miR-4771
hsa-miR-4772-3p hsa-miR-4775 hsa-miR-4776-3p hsa-miR-4777-5p hsa-miR-4778-3p hsa-miR-4778-5p hsa-miR-4779 hsa-miR-4780 hsa-miR-4781-3p hsa-miR-4781-5p hsa-miR-4782-3p hsa-miR-4783-5p hsa-miR-4784 hsa-miR-4786-3p hsa-miR-4786-5p hsa-miR-4787-3p hsa-miR-4789-3p hsa-miR-4789-5p hsa-miR-4790-3p hsa-miR-4791 hsa-miR-4793-3p hsa-miR-4793-5p hsa-miR-4795-3p hsa-miR-4795-5p hsa-miR-4796-3p
hsa-miR-4797-3p hsa-miR-4797-5p hsa-miR-4799-3p hsa-miR-4802-3p hsa-miR-4802-5p hsa-miR-483-3p hsa-miR-483-5p hsa-miR-484 hsa-miR-485-5p hsa-miR-486-3p hsa-miR-486-5p hsa-miR-487a-3p hsa-miR-487b-5p hsa-miR-488-3p hsa-miR-488-5p hsa-miR-489-3p hsa-miR-490-3p hsa-miR-491-3p hsa-miR-491-5p hsa-miR-492 hsa-miR-493-3p hsa-miR-494-3p hsa-miR-494-5p hsa-miR-495-3p hsa-miR-496
hsa-miR-497-3p hsa-miR-497-5p hsa-miR-498-5p hsa-miR-4999-5p hsa-miR-499a-5p hsa-miR-499b-5p hsa-miR-5000-3p hsa-miR-5000-5p hsa-miR-5001-3p hsa-miR-5001-5p hsa-miR-5002-3p hsa-miR-5002-5p hsa-miR-5003-3p hsa-miR-5004-3p hsa-miR-5006-3p hsa-miR-5006-5p hsa-miR-5007-5p hsa-miR-5008-3p hsa-miR-5008-5p hsa-miR-5009-3p hsa-miR-500a-3p hsa-miR-500a-5p hsa-miR-500b-3p hsa-miR-501-3p hsa-miR-501-5p
hsa-miR-5010-3p hsa-miR-5010-5p hsa-miR-5011-5p hsa-miR-502-3p hsa-miR-503-5p hsa-miR-504-3p hsa-miR-504-5p hsa-miR-506-3p hsa-miR-506-5p hsa-miR-508-3p hsa-miR-508-5p hsa-miR-5088-3p hsa-miR-5089-5p hsa-miR-509-3-5p hsa-miR-509-3p hsa-miR-509-5p hsa-miR-5093 hsa-miR-510-3p hsa-miR-510-5p hsa-miR-5100 hsa-miR-511-3p hsa-miR-512-3p hsa-miR-512-5p hsa-miR-513a-5p hsa-miR-513b-3p
hsa-miR-513b-5p hsa-miR-513c-5p hsa-miR-514a-3p hsa-miR-514a-5p hsa-miR-514b-3p hsa-miR-514b-5p hsa-miR-515-3p hsa-miR-515-5p hsa-miR-516a-3p hsa-miR-516b-3p hsa-miR-5186 hsa-miR-5187-5p hsa-miR-5189-5p hsa-miR-518a-5p hsa-miR-518c-3p hsa-miR-518d-5p hsa-miR-518e-5p hsa-miR-518f-5p hsa-miR-5190 hsa-miR-5192 hsa-miR-5193 hsa-miR-5194 hsa-miR-5195-3p hsa-miR-5195-5p hsa-miR-5196-3p
hsa-miR-5196-5p hsa-miR-5197-3p hsa-miR-5197-5p hsa-miR-519a-3p hsa-miR-519a-5p hsa-miR-519b-3p hsa-miR-519b-5p hsa-miR-519c-3p hsa-miR-519c-5p hsa-miR-519d-3p hsa-miR-519d-5p hsa-miR-519e-3p hsa-miR-519e-5p hsa-miR-520a-3p hsa-miR-520b-3p hsa-miR-520c-3p hsa-miR-520c-5p hsa-miR-520d-3p hsa-miR-520d-5p hsa-miR-520e-3p hsa-miR-520g-3p hsa-miR-520g-5p hsa-miR-520h hsa-miR-521 hsa-miR-522-3p
hsa-miR-522-5p hsa-miR-523-5p hsa-miR-524-5p hsa-miR-526a-5p hsa-miR-526b-3p hsa-miR-526b-5p hsa-miR-527 hsa-miR-532-3p hsa-miR-539-5p hsa-miR-541-3p hsa-miR-542-3p hsa-miR-543 hsa-miR-544a hsa-miR-544b hsa-miR-545-3p hsa-miR-545-5p hsa-miR-548a-3p hsa-miR-548a-5p hsa-miR-548aa hsa-miR-548ab hsa-miR-548ac hsa-miR-548ad-5p hsa-miR-548ae-3p hsa-miR-548ae-5p hsa-miR-548ag
hsa-miR-548ah-3p hsa-miR-548ah-5p hsa-miR-548ai hsa-miR-548aj-3p hsa-miR-548aj-5p hsa-miR-548ak hsa-miR-548al hsa-miR-548am-3p hsa-miR-548am-5p hsa-miR-548an hsa-miR-548ap-3p hsa-miR-548ap-5p hsa-miR-548aq-3p hsa-miR-548aq-5p hsa-miR-548ar-3p hsa-miR-548ar-5p hsa-miR-548as-3p hsa-miR-548as-5p hsa-miR-548at-3p hsa-miR-548au-3p hsa-miR-548au-5p hsa-miR-548av-3p hsa-miR-548aw hsa-miR-548ay-3p hsa-miR-548ay-5p
hsa-miR-548az-3p hsa-miR-548az-5p hsa-miR-548b-3p hsa-miR-548b-5p hsa-miR-548ba hsa-miR-548bb-3p hsa-miR-548bb-5p hsa-miR-548c-3p hsa-miR-548c-5p hsa-miR-548d-3p hsa-miR-548d-5p hsa-miR-548e-3p hsa-miR-548e-5p hsa-miR-548f-3p hsa-miR-548f-5p hsa-miR-548g-3p hsa-miR-548g-5p hsa-miR-548h-3p hsa-miR-548h-5p hsa-miR-548i hsa-miR-548j-3p hsa-miR-548j-5p hsa-miR-548m hsa-miR-548o-3p hsa-miR-548o-5p
hsa-miR-548q hsa-miR-548s hsa-miR-548t-3p hsa-miR-548t-5p hsa-miR-548v hsa-miR-548w hsa-miR-548x-3p hsa-miR-548x-5p hsa-miR-548y hsa-miR-548z hsa-miR-549a-3p hsa-miR-550a-3p hsa-miR-550b-2-5p hsa-miR-550b-3p hsa-miR-551b-5p hsa-miR-552-3p hsa-miR-552-5p hsa-miR-555 hsa-miR-556-5p hsa-miR-5571-3p hsa-miR-5571-5p hsa-miR-5579-5p hsa-miR-558 hsa-miR-5580-3p hsa-miR-5580-5p
hsa-miR-5581-3p hsa-miR-5582-3p hsa-miR-5582-5p hsa-miR-5583-3p hsa-miR-5584-5p hsa-miR-5586-3p hsa-miR-5586-5p hsa-miR-5588-3p hsa-miR-5588-5p hsa-miR-5589-3p hsa-miR-5589-5p hsa-miR-559 hsa-miR-5590-5p hsa-miR-5591-5p hsa-miR-561-3p hsa-miR-561-5p hsa-miR-562 hsa-miR-563 hsa-miR-5680 hsa-miR-5681a hsa-miR-5683 hsa-miR-5688 hsa-miR-569 hsa-miR-5690 hsa-miR-5691
hsa-miR-5692a hsa-miR-5692b hsa-miR-5692c hsa-miR-5693 hsa-miR-5694 hsa-miR-5695 hsa-miR-5696 hsa-miR-5697 hsa-miR-5698 hsa-miR-5699-3p hsa-miR-5699-5p hsa-miR-570-3p hsa-miR-570-5p hsa-miR-5700 hsa-miR-5702 hsa-miR-5703 hsa-miR-5704 hsa-miR-574-5p hsa-miR-575 hsa-miR-576-3p hsa-miR-576-5p hsa-miR-577 hsa-miR-578 hsa-miR-5787 hsa-miR-579-3p
hsa-miR-580-3p hsa-miR-582-3p hsa-miR-582-5p hsa-miR-583 hsa-miR-586 hsa-miR-587 hsa-miR-588 hsa-miR-589-3p hsa-miR-589-5p hsa-miR-590-3p hsa-miR-591 hsa-miR-593-3p hsa-miR-593-5p hsa-miR-595 hsa-miR-596 hsa-miR-598-3p hsa-miR-599 hsa-miR-603 hsa-miR-604 hsa-miR-605-3p hsa-miR-605-5p hsa-miR-606 hsa-miR-607 hsa-miR-6072 hsa-miR-6073
hsa-miR-6074 hsa-miR-6079 hsa-miR-608 hsa-miR-6080 hsa-miR-6081 hsa-miR-6082 hsa-miR-6085 hsa-miR-6086 hsa-miR-6089 hsa-miR-6090 hsa-miR-610 hsa-miR-612 hsa-miR-6124 hsa-miR-6126 hsa-miR-6127 hsa-miR-6128 hsa-miR-6129 hsa-miR-6130 hsa-miR-6131 hsa-miR-6132 hsa-miR-6133 hsa-miR-6134 hsa-miR-615-3p hsa-miR-615-5p hsa-miR-616-5p
hsa-miR-6165 hsa-miR-617 hsa-miR-618 hsa-miR-619-5p hsa-miR-620 hsa-miR-621 hsa-miR-623 hsa-miR-625-5p hsa-miR-626 hsa-miR-627-3p hsa-miR-629-3p hsa-miR-629-5p hsa-miR-630 hsa-miR-631 hsa-miR-634 hsa-miR-636 hsa-miR-637 hsa-miR-638 hsa-miR-640 hsa-miR-642a-3p hsa-miR-642a-5p hsa-miR-642b-3p hsa-miR-646 hsa-miR-647 hsa-miR-648
hsa-miR-649 hsa-miR-6499-3p hsa-miR-6499-5p hsa-miR-650 hsa-miR-6500-3p hsa-miR-6500-5p hsa-miR-6501-3p hsa-miR-6501-5p hsa-miR-6502-5p hsa-miR-6504-3p hsa-miR-6504-5p hsa-miR-6505-3p hsa-miR-6505-5p hsa-miR-6506-5p hsa-miR-6507-5p hsa-miR-6509-3p hsa-miR-6509-5p hsa-miR-651-3p hsa-miR-651-5p hsa-miR-6510-3p hsa-miR-6510-5p hsa-miR-6511a-5p hsa-miR-6512-3p hsa-miR-6512-5p hsa-miR-6513-3p
hsa-miR-6513-5p hsa-miR-6514-3p hsa-miR-6515-3p hsa-miR-6515-5p hsa-miR-6516-3p hsa-miR-6516-5p hsa-miR-652-3p hsa-miR-652-5p hsa-miR-653-3p hsa-miR-653-5p hsa-miR-654-5p hsa-miR-655-3p hsa-miR-655-5p hsa-miR-656-3p hsa-miR-657 hsa-miR-658 hsa-miR-659-3p hsa-miR-660-3p hsa-miR-661 hsa-miR-663a hsa-miR-664b-3p hsa-miR-664b-5p hsa-miR-665 hsa-miR-670-3p hsa-miR-671-5p
hsa-miR-6715a-3p hsa-miR-6715b-5p hsa-miR-6716-5p hsa-miR-6717-5p hsa-miR-6719-3p hsa-miR-6720-3p hsa-miR-6720-5p hsa-miR-6721-5p hsa-miR-6722-3p hsa-miR-6722-5p hsa-miR-6724-5p hsa-miR-6726-5p hsa-miR-6727-3p hsa-miR-6728-5p hsa-miR-6729-3p hsa-miR-6729-5p hsa-miR-6730-3p hsa-miR-6730-5p hsa-miR-6731-3p hsa-miR-6731-5p hsa-miR-6733-3p hsa-miR-6734-3p hsa-miR-6734-5p hsa-miR-6735-5p hsa-miR-6736-3p
hsa-miR-6736-5p hsa-miR-6737-3p hsa-miR-6737-5p hsa-miR-6738-5p hsa-miR-6739-3p hsa-miR-6740-3p hsa-miR-6740-5p hsa-miR-6741-3p hsa-miR-6742-3p hsa-miR-6742-5p hsa-miR-6743-5p hsa-miR-6744-3p hsa-miR-6744-5p hsa-miR-6745 hsa-miR-6746-5p hsa-miR-6747-3p hsa-miR-6747-5p hsa-miR-6748-3p hsa-miR-6748-5p hsa-miR-675-5p hsa-miR-6750-3p hsa-miR-6751-3p hsa-miR-6752-3p hsa-miR-6753-5p hsa-miR-6754-5p
hsa-miR-6755-3p hsa-miR-6755-5p hsa-miR-6756-3p hsa-miR-6756-5p hsa-miR-6757-3p hsa-miR-6757-5p hsa-miR-6758-3p hsa-miR-6758-5p hsa-miR-6759-3p hsa-miR-676-3p hsa-miR-676-5p hsa-miR-6760-3p hsa-miR-6760-5p hsa-miR-6761-3p hsa-miR-6761-5p hsa-miR-6762-3p hsa-miR-6763-5p hsa-miR-6764-5p hsa-miR-6766-3p hsa-miR-6766-5p hsa-miR-6768-3p hsa-miR-6768-5p hsa-miR-6769a-5p hsa-miR-6769b-3p hsa-miR-6769b-5p
hsa-miR-6770-3p hsa-miR-6770-5p hsa-miR-6771-3p hsa-miR-6771-5p hsa-miR-6772-3p hsa-miR-6773-3p hsa-miR-6773-5p hsa-miR-6775-3p hsa-miR-6776-3p hsa-miR-6776-5p hsa-miR-6777-5p hsa-miR-6778-3p hsa-miR-6778-5p hsa-miR-6779-3p hsa-miR-6779-5p hsa-miR-6780a-3p hsa-miR-6780a-5p hsa-miR-6780b-3p hsa-miR-6780b-5p hsa-miR-6781-3p hsa-miR-6781-5p hsa-miR-6782-3p hsa-miR-6783-3p hsa-miR-6783-5p hsa-miR-6784-3p
hsa-miR-6784-5p hsa-miR-6785-5p hsa-miR-6786-3p hsa-miR-6786-5p hsa-miR-6787-3p hsa-miR-6787-5p hsa-miR-6788-5p hsa-miR-6790-3p hsa-miR-6790-5p hsa-miR-6791-3p hsa-miR-6791-5p hsa-miR-6792-3p hsa-miR-6792-5p hsa-miR-6793-3p hsa-miR-6794-3p hsa-miR-6794-5p hsa-miR-6795-3p hsa-miR-6796-3p hsa-miR-6796-5p hsa-miR-6797-5p hsa-miR-6798-5p hsa-miR-6799-3p hsa-miR-6799-5p hsa-miR-6800-5p hsa-miR-6801-5p
hsa-miR-6802-3p hsa-miR-6802-5p hsa-miR-6804-5p hsa-miR-6805-3p hsa-miR-6805-5p hsa-miR-6807-3p hsa-miR-6807-5p hsa-miR-6808-5p hsa-miR-6809-3p hsa-miR-6809-5p hsa-miR-6810-5p hsa-miR-6811-3p hsa-miR-6812-3p hsa-miR-6812-5p hsa-miR-6813-3p hsa-miR-6813-5p hsa-miR-6814-5p hsa-miR-6815-3p hsa-miR-6815-5p hsa-miR-6816-5p hsa-miR-6817-3p hsa-miR-6817-5p hsa-miR-6818-3p hsa-miR-6818-5p hsa-miR-6819-3p
hsa-miR-6819-5p hsa-miR-6820-5p hsa-miR-6821-3p hsa-miR-6821-5p hsa-miR-6822-3p hsa-miR-6823-5p hsa-miR-6824-5p hsa-miR-6825-3p hsa-miR-6825-5p hsa-miR-6826-3p hsa-miR-6826-5p hsa-miR-6827-5p hsa-miR-6828-5p hsa-miR-6829-3p hsa-miR-6829-5p hsa-miR-6830-5p hsa-miR-6831-5p hsa-miR-6832-3p hsa-miR-6832-5p hsa-miR-6833-3p hsa-miR-6833-5p hsa-miR-6834-5p hsa-miR-6835-3p hsa-miR-6836-3p hsa-miR-6836-5p
hsa-miR-6838-5p hsa-miR-6839-3p hsa-miR-6840-3p hsa-miR-6842-3p hsa-miR-6843-3p hsa-miR-6844 hsa-miR-6845-3p hsa-miR-6846-3p hsa-miR-6846-5p hsa-miR-6847-3p hsa-miR-6847-5p hsa-miR-6848-3p hsa-miR-6848-5p hsa-miR-6849-3p hsa-miR-6851-3p hsa-miR-6851-5p hsa-miR-6852-5p hsa-miR-6853-5p hsa-miR-6854-5p hsa-miR-6855-5p hsa-miR-6856-3p hsa-miR-6856-5p hsa-miR-6857-3p hsa-miR-6857-5p hsa-miR-6858-3p
hsa-miR-6858-5p hsa-miR-6859-5p hsa-miR-6860 hsa-miR-6861-3p hsa-miR-6861-5p hsa-miR-6862-3p hsa-miR-6862-5p hsa-miR-6864-3p hsa-miR-6864-5p hsa-miR-6865-5p hsa-miR-6866-3p hsa-miR-6866-5p hsa-miR-6867-3p hsa-miR-6867-5p hsa-miR-6868-3p hsa-miR-6868-5p hsa-miR-6869-5p hsa-miR-6870-3p hsa-miR-6870-5p hsa-miR-6871-3p hsa-miR-6872-3p hsa-miR-6873-3p hsa-miR-6875-3p hsa-miR-6875-5p hsa-miR-6876-3p
hsa-miR-6876-5p hsa-miR-6877-3p hsa-miR-6877-5p hsa-miR-6878-3p hsa-miR-6878-5p hsa-miR-6879-3p hsa-miR-6879-5p hsa-miR-6880-5p hsa-miR-6881-3p hsa-miR-6882-3p hsa-miR-6882-5p hsa-miR-6883-5p hsa-miR-6884-5p hsa-miR-6885-3p hsa-miR-6886-5p hsa-miR-6887-3p hsa-miR-6888-3p hsa-miR-6888-5p hsa-miR-6889-5p hsa-miR-6890-3p hsa-miR-6890-5p hsa-miR-6891-3p hsa-miR-6891-5p hsa-miR-6892-3p hsa-miR-6893-3p
hsa-miR-6893-5p hsa-miR-6894-5p hsa-miR-6895-3p hsa-miR-6895-5p hsa-miR-7-1-3p hsa-miR-7-2-3p hsa-miR-7-5p hsa-miR-708-5p hsa-miR-7106-3p hsa-miR-7106-5p hsa-miR-7107-5p hsa-miR-7108-5p hsa-miR-7109-3p hsa-miR-7109-5p hsa-miR-7110-3p hsa-miR-7111-3p hsa-miR-7111-5p hsa-miR-7113-3p hsa-miR-7113-5p hsa-miR-7150 hsa-miR-7151-3p hsa-miR-7152-3p hsa-miR-7152-5p hsa-miR-7153-3p hsa-miR-7153-5p
hsa-miR-7154-5p hsa-miR-7155-3p hsa-miR-7155-5p hsa-miR-7156-3p hsa-miR-7157-3p hsa-miR-7157-5p hsa-miR-7158-3p hsa-miR-7158-5p hsa-miR-7159-3p hsa-miR-7160-3p hsa-miR-7160-5p hsa-miR-7162-3p hsa-miR-7162-5p hsa-miR-718 hsa-miR-744-3p hsa-miR-744-5p hsa-miR-7515 hsa-miR-758-3p hsa-miR-759 hsa-miR-760 hsa-miR-761 hsa-miR-762 hsa-miR-764 hsa-miR-765 hsa-miR-766-3p
hsa-miR-766-5p hsa-miR-767-5p hsa-miR-769-5p hsa-miR-7702 hsa-miR-7703 hsa-miR-7704 hsa-miR-7843-3p hsa-miR-7843-5p hsa-miR-7845-5p hsa-miR-7847-3p hsa-miR-7850-5p hsa-miR-7851-3p hsa-miR-7852-3p hsa-miR-7853-5p hsa-miR-7854-3p hsa-miR-7856-5p hsa-miR-7974 hsa-miR-7975 hsa-miR-7977 hsa-miR-8052 hsa-miR-8053 hsa-miR-8055 hsa-miR-8057 hsa-miR-8059 hsa-miR-8060
hsa-miR-8062 hsa-miR-8063 hsa-miR-8064 hsa-miR-8065 hsa-miR-8066 hsa-miR-8068 hsa-miR-8070 hsa-miR-8071 hsa-miR-8072 hsa-miR-8073 hsa-miR-8077 hsa-miR-8078 hsa-miR-8080 hsa-miR-8081 hsa-miR-8082 hsa-miR-8083 hsa-miR-8085 hsa-miR-8087 hsa-miR-8089 hsa-miR-8485 hsa-miR-873-3p hsa-miR-873-5p hsa-miR-874-5p hsa-miR-875-3p hsa-miR-876-5p
hsa-miR-877-3p hsa-miR-887-5p hsa-miR-888-3p hsa-miR-889-3p hsa-miR-889-5p hsa-miR-890 hsa-miR-891a-3p hsa-miR-891b hsa-miR-892c-3p hsa-miR-892c-5p hsa-miR-9-3p hsa-miR-9-5p hsa-miR-920 hsa-miR-921 hsa-miR-922 hsa-miR-924 hsa-miR-92a-1-5p hsa-miR-92a-2-5p hsa-miR-92a-3p hsa-miR-92b-3p hsa-miR-92b-5p hsa-miR-93-3p hsa-miR-93-5p hsa-miR-935 hsa-miR-936
hsa-miR-937-5p hsa-miR-939-3p hsa-miR-939-5p hsa-miR-940 hsa-miR-942-3p hsa-miR-943 hsa-miR-944 hsa-miR-9500 hsa-miR-96-5p hsa-miR-98-3p hsa-miR-98-5p hsa-miR-99a-5p
